Organism: Drosophila melanogaster
Source: FlyEnrichr library GO Biological Process GeneRIF
Set type: genes linked to the term through PubMed papers that mention both

Genes (18):
Imp chinmo Actbeta barc Gcn5 egg N mira yki pros esg Tig dpp sd bcd sc Kr Syp

Gene list: stem cell fate determination (GO:0048867)
